Organism: Homo sapiens
Source: Probes & Drugs

Targets (11):
- ALDH1A1 (aldehyde dehydrogenase 1 family member A1): biochemical pActivity 4.4
- MAPK1 (mitogen-activated protein kinase 1): biochemical pActivity 4.8
- MAPT (microtubule associated protein tau): biochemical pActivity 4.75
- L3MBTL1 (L3MBTL histone methyl-lysine binding protein 1): biochemical pActivity 5.05
- MAP2K1 (mitogen-activated protein kinase kinase 1): biochemical pActivity 6.0
- RAF1 (Raf-1 proto-oncogene, serine/threonine kinase): biochemical pActivity 4.6
- ALOX12 (arachidonate 12-lipoxygenase, 12S type): biochemical pActivity 4.4
- EGFR (epidermal growth factor receptor): biochemical pActivity 4.47
- FTL (ferritin light chain): biochemical pActivity 4.6
- FBXO3 (F-box protein 3): biochemical pActivity 5.2
- RORC (RAR related orphan receptor C): biochemical pActivity 4.97

Compound: CHEMBL1400950
